# decreased spatial extent of heterochromatin assembly

Organism: Schizosaccharomyces pombe
Source: PomBase single-locus phenotype annotations

A cellular process phenotype observed in the vegetative growth phase of the life cycle in which heterochromatin is assembled over a smaller portion of the chromosome than normal.

Genes whose perturbation gives this phenotype (2):
- hht3 (histone H3 h3.3): hht3-K9M (amino_acid_mutation, Not assayed or wild type, Chromatin immunoprecipitation experiment) PMID:27648579
- pob3 (histone H2A-H2B chaperone, FACT complex subunit Pob3): pob3delta (deletion, reporter gene assay) PMID:34731638

Further genes annotated to more specific terms (6):
- caf1 (CCR4-NOT core DEDD family RNase subunit Caf1)
- ccp1 (CENP-A histone disassembly chaperone Ccp1)
- clr3 (class 2 histone deacetylase Clr3)
- mot2 (CCR4-Not complex subunit Mot2)
- spt16 (histone H2A-H2B chaperone, FACT complex subunit Spt16)
- swi6 (heterochromatin (HP1) family chromodomain protein Swi6)

Identifier: FYPO:0005849
Synonyms: decreased spatial extent of heterochromatin assembly during vegetative growth; decreased spatial extent of heterochromatin formation; reduced spatial extent of heterochromatin assembly
Parent terms: is a abnormal heterochromatin assembly
Child terms with annotated genes: decreased spatial extent of subtelomeric heterochromatin assembly (4); decreased spatial extent of mating-type region heterochromatin assembly (5)
